PMC11648501-evcna-2-3-202-SupplementaryMaterials.pdf-27-RARA_RARA
Homo sapiens, Harmonizome dataset Rummagene Transcription Factor Associations 2026

Study: PMC11648501
Set type: transcription factor
Association: gene-transcription factor associations from automated text-mining of biomedical literature
Measurement: association by text-mining

Genes (24):
RXRA, SEMA6A, SEMA7A, SFRP1, SIGLEC1, SLC6A8, SLC7A11, SMAD2, SMAD4, SMAD5, SP1, SP3, SP4, SPRY2, TFPI, THRB, TP53, TRIM27, WDR77, WEE1, WNK1, YAP1, YWHAZ, ZBTB10
